Organism: Mus musculus
Source: Mouse Genome Informatics, Mammalian Phenotype annotations of single-gene genotypes

Genes whose perturbation gives this phenotype (4):
- Atox1 (antioxidant 1 copper chaperone): Atox1<Gt(IRESBetageo)3Pgr>/Atox1<Gt(IRESBetageo)3Pgr> PMID:11391006
- Atp7a (ATPase, copper transporting, alpha polypeptide): Atp7a<Mo-Tohm>/Atp7a<+> PMID:16338116; Atp7a<Mo-br>/Y PMID:4858102; Atp7a<Mo-3Btlr>/Y PMID:22869751; 6 more
- Prnp (prion protein): Prnp<tm1Cwe>/Prnp<tm1Cwe> PMID:14511115
- Slc31a1 (solute carrier family 31, member 1): Slc31a1<tm1Jgt>/Slc31a1<+> PMID:11391004

Phenotype: decreased brain copper level
a reduced amount of copper in the brain tissue compared to controls
Identifier: MP:0011215
Synonyms: reduced brain copper level
Parent terms: is a abnormal brain copper level; is a decreased copper level
Child terms with annotated genes: decreased brainstem copper level (1)
